# PRDM14 (PR/SET domain 14)

Organism: Homo sapiens
Source: ChEA3 tissue library, upper GI
Content: genes co-expressed with the factor in samples of this tissue

Co-expressed genes (300):
UBA52P8, RP3-399J4.2, AL132640.1, RPL30P4, RPS27P27, RP11-256K7.1, RP11-393I2.2, RPL30P12, AC136612.1, EEF1B2P7, PHF24, RPL23AP19, RPL7P50, IGFN1, OR7E29P, FDPSP8, PRL, AC073551.1, FBXL9P, IFNW1, RP11-545E8.1, OR7E46P, RP11-151H2.3, RP11-756P10.3, TICAM2,
RPL21P1, KIF28P, RP11-731J8.1, RP11-151F5.2, CYB561D2, DCAF4L2, TMEM69, XKR7, BRAFP1, VASH2, RPL34P6, ALPL, SLC35F4, GID4, OR8B7P, CRBN, ZNF627, RPL11P5, FOXL1, IQCF3, GRIK5, EDEM2, NANP, HTRA4, HESX1,
CTB-134H23.3, FAM209B, KCNK15, TMEM60, TNNI3K, OLA1P2, TBC1D5, RPSAP54, CENPO, DPPA2, ZNF813, RPL21P120, RPL6P7, BACE1, SUPT20HL1, GSTA4, SMIM12, RP11-290L7.5, CFAP77, APOBEC4, KCNQ2, CACNG2, RP11-58A11.2, CCDC8, ANKRD20A19P,
ATPSCKMT, RPS18P6, BIRC2, PRKCE, C16orf78, ZNF581, ARHGAP42P4, OR1N2, RP11-613M10.8, RP4-535B20.2, ZNF630, RP11-158I3.1, OCIAD1, SOCS5P2, YWHAQP5, SFSWAP, GDPD4, HMGB1P37, NAP1L3, ZFYVE28, GRPEL1, RP11-299H22.3, ACBD7, RPL29P11, AC010412.1,
AC022405.1, RPL7P24, CTC-398G3.2, MROH9, HPCAL4, RGS17, CLEC4C, CLRN1, LRRC72, SLC12A3, FKTN, ASH2L, SCO2, VPS28, TCEAL7, MTRFR, RP11-1016B18.1, CCNC, SP2, MTX3, SLC30A2, SLC10A4, TNRC18P2, GRIK4, FANCD2OS,
RPS3AP25, SNTB1, MYL10, EML5, SPATS2, ZNF709, RTL8B, ANKS4B, EFCAB11, NDUFA2, ADGRB2, CCNJ, HEXB, IL1RAPL1, AC005480.1, MAPK8IP2, CDH15, NFAM1, RP11-804M7.1, AACSP1, RPS4XP2, STAP1, GPATCH1, FAM9C, PCDHA1,
RPL21P71, PCTP, LHFPL3, ODAPH, HEXD, FTLP6, ZNF577, CDH18, GLIS3, IRAK4, RPL23AP49, RNFT2, PPIAP21, FKBP9P1, DYNLT3P1, SPINK14, IP6K2, RP11-358N4.3, RP13-16H11.9, AMY2A, RLF, CES5AP1, DIRAS1, TMEM220, RP11-959F10.4,
AC008565.1, GABARAPL2, DMRT1, CHRM5, ZNF547, RPS7P9, GAPDHP64, KAZALD1, GTF2A2, PSTPIP2, SMPDL3A, SC22CB-1E7.1, FSD1L, SYNPR, TBC1D27P, DIP2A, CTD-2521M24.4, L3HYPDH, RPH3A, IL12RB1, CCDC30, CNOT2, B4GALNT4, HLA-DOA, AXDND1,
PDE9A, TMEM236, NDUFAF5, C2orf81, GAD2, GTF2IRD2, CIBAR2, BMP8B, PODNL1, RP5-849H19.2, ZFP2, MS4A10, DCLRE1CP1, GHR, RNF146, CXADRP3, KDM5C, AC092155.1, KIAA0319, SUGP2, TM2D3, SEC14L6, RPL3P1, EID1, COA8,
NDUFB5P1, RAB3B, KRT18P40, UGT1A10, AC008746.5, RASA4B, UNC13C, PPIP5K2, RP11-864G5.1, PARP11, CRADD, CHORDC1, SOCS1, GUCY1A2, CRMP1, RPL31P63, CNOT6, HHIP, BOLA2, CTD-2571L23.9, COX6B1P3, BMP1, RFTN2, HRG, MPC2,
ATG12, RGL1, RP11-400K9.1, MROH2A, VNN3P, RP11-364B14.3, GMCL1, MAP4K3, FLVCR2, ANKRD26P3, FAM149B1, RP6-159A1.2, TEKT1, CALCOCO2, MAB21L3, PPFIA3, EVA1A, CSMD3, FAIM, SLC49A3, RP11-766F14.2, RP11-342A23.1, CCDC60, RP11-20O24.4, AC104634.3,
CATSPERQ, AGBL4, PCDHA4, NTS, BTF3, MGST3, DTX3, CD6, ACTL6B, STRC, IGDCC4, SEC24B, AC010733.5, CPVL, RP4-673D20.6, N4BP2, ATP6V1G1, C3orf62, TFCP2, SCOC, DLGAP3, SWT1, GPN2, PTS, POU2AF1
